Organism: Homo sapiens
Source: Alliance of Genome Resources disease annotations
Evidence codes: IAGP association of genotype and phenotype; IEA electronic annotation

Associated genes (1):
- NDUFS7 (NADH:ubiquinone oxidoreductase core subunit S7): implicated via orthology, IEA based on ND-20 (Dme) | implicated, IAGP

Disease: nuclear type mitochondrial complex I deficiency 3
A nuclear type mitochondrial complex I deficiency that has material basis in homozygous or compound heterozygous mutation in the NDUFS7 gene on chromosome 19p13.3.
Identifier: DOID:0112093
Synonyms: MC1DN3; NDUFS7-RELATED CONDITION
Parent terms: is a autosomal recessive disease; is a nuclear type mitochondrial complex I deficiency
